box C/D sno(s)RNA 3'-end processing
Xenopus tropicalis, Gene Ontology annotations

Any process involved in forming the mature 3' end of a box C/D RNA molecule.

Identifier: GO:0000494
Synonyms: box C/D RNA 3' end processing
Parent terms: is a sno(s)RNA 3'-end processing; is a box C/D sno(s)RNA processing
Aspect: biological process
Evidence codes: IBA biological aspect of ancestor; ISS sequence or structural similarity

Genes annotated directly (2):
- fbl (fibrillarin): involved in, IBA
- larp7 (La ribonucleoprotein domain family member 7): acts upstream of or within, ISS
